ME-344
Homo sapiens, Probes & Drugs

Targets (52):
- NDUFV1 (NADH:ubiquinone oxidoreductase core subunit V1): inhibitor; drug target
- NDUFA11 (NADH:ubiquinone oxidoreductase subunit A11): inhibitor; drug target
- COXFA4 (cytochrome c oxidase associated subunit FA4): inhibitor; drug target
- NDUFA8 (NADH:ubiquinone oxidoreductase subunit A8): inhibitor; drug target
- NDUFB10 (NADH:ubiquinone oxidoreductase subunit B10): inhibitor; drug target
- NDUFA10 (NADH:ubiquinone oxidoreductase subunit A10): inhibitor; drug target
- NDUFA1 (NADH:ubiquinone oxidoreductase subunit A1): inhibitor; drug target
- MT-ND4L (mitochondrially encoded NADH 4L dehydrogenase): inhibitor; drug target
- MT-ND6 (mitochondrially encoded NADH dehydrogenase 6): inhibitor; drug target
- NDUFA12 (NADH:ubiquinone oxidoreductase subunit A12): inhibitor; drug target
- NDUFS4 (NADH:ubiquinone oxidoreductase subunit S4): inhibitor; drug target
- NDUFB1 (NADH:ubiquinone oxidoreductase subunit B1): inhibitor; drug target
- MT-ND2 (mitochondrially encoded NADH dehydrogenase 2): inhibitor; drug target
- COXFA4L2 (cytochrome c oxidase hypoxia associated subunit FA4L2): inhibitor; drug target
- NDUFAF3 (NADH:ubiquinone oxidoreductase complex assembly factor 3): inhibitor; drug target
- NDUFC2 (NADH:ubiquinone oxidoreductase subunit C2): inhibitor; drug target
- NDUFB11 (NADH:ubiquinone oxidoreductase subunit B11): inhibitor; drug target
- NDUFS1 (NADH:ubiquinone oxidoreductase core subunit S1): inhibitor; drug target
- NDUFC1 (NADH:ubiquinone oxidoreductase subunit C1): inhibitor; drug target
- NDUFA6 (NADH:ubiquinone oxidoreductase subunit A6): inhibitor; drug target
- NDUFB7 (NADH:ubiquinone oxidoreductase subunit B7): inhibitor; drug target
- NDUFB4 (NADH:ubiquinone oxidoreductase subunit B4): inhibitor; drug target
- MT-ND3 (mitochondrially encoded NADH dehydrogenase 3): inhibitor; drug target
- NDUFAF2 (NADH:ubiquinone oxidoreductase complex assembly factor 2): inhibitor; drug target
- NDUFS8 (NADH:ubiquinone oxidoreductase core subunit S8): inhibitor; drug target
- NDUFS5 (NADH:ubiquinone oxidoreductase subunit S5): inhibitor; drug target
- MT-ND1 (mitochondrially encoded NADH dehydrogenase 1): inhibitor; drug target
- NDUFAB1 (NADH:ubiquinone oxidoreductase subunit AB1): inhibitor; drug target
- MTOR (mechanistic target of rapamycin kinase): inhibitor
- MT-ND4 (mitochondrially encoded NADH dehydrogenase 4): inhibitor; drug target
- NDUFA2 (NADH:ubiquinone oxidoreductase subunit A2): inhibitor; drug target
- NDUFV2 (NADH:ubiquinone oxidoreductase core subunit V2): inhibitor; drug target
- NDUFB8 (NADH:ubiquinone oxidoreductase subunit B8): inhibitor; drug target
- NDUFA7 (NADH:ubiquinone oxidoreductase subunit A7): inhibitor; drug target
- NDUFA13 (NADH:ubiquinone oxidoreductase subunit A13): inhibitor; drug target
- NDUFA9 (NADH:ubiquinone oxidoreductase subunit A9): inhibitor; drug target
- NDUFS2 (NADH:ubiquinone oxidoreductase core subunit S2): inhibitor; drug target
- NDUFB3 (NADH:ubiquinone oxidoreductase subunit B3): inhibitor; drug target
- NDUFB6 (NADH:ubiquinone oxidoreductase subunit B6): inhibitor; drug target
- NDUFS6 (NADH:ubiquinone oxidoreductase subunit S6): inhibitor; drug target
- NDUFA5 (NADH:ubiquinone oxidoreductase subunit A5): inhibitor; drug target
- NDUFAF1 (NADH:ubiquinone oxidoreductase complex assembly factor 1): inhibitor; drug target
- NDUFB2 (NADH:ubiquinone oxidoreductase subunit B2): inhibitor; drug target
- NDUFA3 (NADH:ubiquinone oxidoreductase subunit A3): inhibitor; drug target
- MT-ND5 (mitochondrially encoded NADH dehydrogenase 5): inhibitor; drug target
- NDUFB9 (NADH:ubiquinone oxidoreductase subunit B9): inhibitor; drug target
- MAPKAP1 (MAPK associated protein 1): inhibitor
- NDUFAF4 (NADH:ubiquinone oxidoreductase complex assembly factor 4): inhibitor; drug target
- NDUFV3 (NADH:ubiquinone oxidoreductase subunit V3): inhibitor; drug target
- NDUFS7 (NADH:ubiquinone oxidoreductase core subunit S7): inhibitor; drug target
- NDUFB5 (NADH:ubiquinone oxidoreductase subunit B5): inhibitor; drug target
- NDUFS3 (NADH:ubiquinone oxidoreductase core subunit S3): inhibitor; drug target
